Organism: Homo sapiens
Source: Human Phenotype Ontology gene annotations

Genes with this phenotype in their diseases (8):
- BRF1 (BRF1 general transcription factor IIIB subunit): cerebellar-facial-dental syndrome (OMIM:616202, 1/6)
- DNAJC21 (DnaJ heat shock protein family (Hsp40) member C21): Shwachman-Diamond syndrome 1 (OMIM:260400); Shwachman-Diamond syndrome (ORPHA:811, very rare)
- EFL1 (elongation factor like GTPase 1): Shwachman-Diamond syndrome (ORPHA:811, very rare)
- PCNT (pericentrin): microcephalic osteodysplastic primordial dwarfism type II (OMIM:210720)
- RET (ret proto-oncogene): multiple endocrine neoplasia type 2B (OMIM:162300)
- RSPRY1 (ring finger and SPRY domain containing 1): Progressive spondyloepimetaphyseal dysplasia-short stature-short fourth metatarsals-intellectual disability syndrome (ORPHA:457395, frequent); progressive spondyloepimetaphyseal dysplasia-short stature-short fourth metatarsals-intellectual disability syndrome (OMIM:616723)
- SBDS (SBDS ribosome maturation factor): Shwachman-Diamond syndrome 1 (OMIM:260400); Shwachman-Diamond syndrome (ORPHA:811, very rare)
- SRP54 (signal recognition particle 54): Shwachman-Diamond syndrome 1 (OMIM:260400)

Phenotype: Proximal femoral epiphysiolysis
Slipped capital femoral epiphysis is defined as a posterior and inferior slippage of the proximal epiphysis of the femur onto the metaphysis (femoral neck), occurring through the physeal plate during the early adolescent growth spurt.
Identifier: HP:0006461
Synonyms: Slipped capital femoral epiphyses; Slipped capital femoral epiphysis; Slipped end part of innermost thighbone
Parent terms: is a Abnormality of the epiphysis of the femoral head
